# ZNF496 (zinc finger protein 496)

Organism: Homo sapiens
Source: ChEA3 tissue library, urinary
Content: genes co-expressed with the factor in samples of this tissue

Co-expressed genes (300):
GPC2, SEMA4C, GPR173, DNM1, FGFR1, PLCG1, LTBP4, SYNGAP1, PLEKHG2, CDK10, KDM2B, GIGYF1, MEX3A, TRIM45, GTF2IRD1, PACS2, SIN3B, NPIPA1, PLXNA3, BCL9, CCNL2, TENM4, LPAR2, GRIK5, TEAD2,
DLG4, ANKZF1, ETV4, CACNB3, MAGED4B, TRIM46, FBLN7, IGF2BP2, LRRC4B, PABPC1L, AC093838.4, TCF7L1, ASXL1, WDR86, ZNF783, MAPK8IP3, CYTH2, COL9A1, PRSS53, ZNF423, YPEL1, CCDC88C, TSPOAP1, GOLGA6L9, ZNF251,
ASAP3, MNMIP1, WASH2P, YEATS2, MAP3K12, MZF1, CPNE7, ZNF692, PIANP, CEP164, GJC1, TLE1, ZNF517, NPIPA7, CEP250, ZNF84, B4GALNT4, MDK, FBN3, LENG8, ZNF558, GABBR1, MXRA8, IL17RD, GAL3ST4,
CUL7, DPP10, PTPN14, INTS3, EFS, MLXIP, NLGN2, GGA1, ZNF532, EHMT2, ZNF516, NISCH, TMEM132A, COL26A1, RTEL1-TNFRSF6B, ZSWIM4, KIAA0753, STAG3, CLIP2, MTCL2, TGIF2, MATCAP1, GDNF, EBF4, PTK7,
ETV5, PLEKHG4B, C20orf96, DNMT3A, SALL1, ZBTB5, ABCD4, PCED1A, POGZ, KCNAB3, WDR27, FKBP10, SLC35E2B, FZD2, SELENOV, WASF3, NPHP4, DAGLB, SLIT1, PI4KAP2, MTSS2, PCBP4, GPR156, INHBE, TTLL3,
TTC28, TNFRSF25, GOLGA8A, FGF17, REC8, CNTFR, PTPRS, NNAT, MFAP2, ATG16L2, ANO8, CHRNA7, CBFA2T2, GNB3, TSC2, PPP2R3B, ATAT1, CECR2, ZMYM3, LUC7L, NSUN5P1, STX16, PKD1, WT1, KIF26B,
PCSK9, L3MBTL1, FUS, NR2F1, EMID1, RCOR2, TMEM44, ZNF135, CASTOR3P, SOX12, PDZD7, UNC13A, ADAMTS7, UNC5C, RP11-206L10.2, DHX35, UNCX, ARMC9, AC138969.4, SGSM2, ARFGAP1, TFDP2, DENND2A, TSPYL3, PKDCC,
MEX3D, DENND4B, USP49, WDR59, LAMC3, DGKK, JPH4, RBCK1, NFATC4, PCDHGC3, CRACD, PRR36, ACIN1, NOL4L, PLPPR3, ARHGAP33, COL13A1, IP6K2, TTC24, CDK5RAP3, SBK2, WDR19, EHMT1, GRIPAP1, STK36,
LRP4, WDR6, KIAA1549, TMEM132D, SUGP2, PIP4K2B, DCHS1, WASH6P, ST8SIA2, TCAM1P, EVL, AGPAT4, MAU2, MEIS3, FAM193B, DCHS2, ABI2, MYO15A, MIDEAS, ADGRG2, SIX2, ARHGAP4, GBA1LP, KMT5C, MUM1,
ZNF827, NCKAP5L, CROCC, QPCTL, GOLGA8B, CBX8, SMC1B, DTX3, ZSCAN18, COL9A2, SPEG, AC009336.19, ZNF276, NAB2, EYA1, ITM2C, AGRN, CCDC40, HOXB3, NREP, CDH24, RBM5, RNF44, RGS12, LDLR,
CDAN1, GLI2, RHPN1, HOXD10, SCARF1, SLC29A4, ZNF667, NTN5, RABL2B, RPL32P3, AGER, FGD1, H6PD, CCDC57, DCC, FAM193A, ZC3HAV1L, PBX4, CORO6, CNTNAP1, EFNB3, BRSK1, TYK2, WDR90, DMWD,
CLSTN1, ZNF785, CHRND, RP4-669L17.8, SIX5, MNT, APBA2, LMBR1L, AJUBA, TJAP1, CCDC14, AFF3, RBFOX2, CSRNP2, RBM6, CNN2, CRTC1, MUTYH, IGFN1, QSOX2, NARF, ZNF250, SLC27A1, CAPN10, ROBO2
